Organism: Danio rerio
Source: Alliance of Genome Resources curated wild-type expression
Aspect: zebrafish anatomy

Genes expressed here (12):
- celsr1a (cadherin EGF LAG seven-pass G-type receptor 1a): (Segmentation:26+ somites, RNA in situ) PMID:35213071; (Pharyngula:Prim-5, RNA in situ) PMID:35213071
- clu (clusterin): (Pharyngula:Prim-5, RNA in situ) PMID:25434681; (Pharyngula:Prim-25, RNA in situ) PMID:25434681
- egfra (epidermal growth factor receptor a (erythroblastic leukemia viral (v-erb-b) oncogene homolog, avian)): (Larval:Day 5, RNA in situ) PMID:31763451
- eif3i (eukaryotic translation initiation factor 3, subunit I): (Hatching:Long-pec, RNA in situ) PMID:25147179
- hmgb1a (high mobility group box 1a): (Adult, immunohistochemistry) PMID:23996344; (Adult, RNA in situ) PMID:23996344
- mmrn2b (multimerin 2b): (Segmentation:26+ somites, RNA in situ) PMID:18095348
- morn3 (MORN repeat containing 3): (Hatching:Long-pec, RNA in situ) PMID:27106595
- mvp (major vault protein): (Adult, RNA in situ) PMID:23106570
- pkd2l1 (polycystic kidney disease 2-like 1): (Pharyngula:Prim-5, RNA in situ) PMID:30420648
- sox2 (SRY-box transcription factor 2): (Larval:Day 5, RNA in situ) PMID:31763451
- urp1 (urotensin-related peptide 1): (Pharyngula:Prim-5, RNA in situ) PMID:30420648
- urp2 (urotensin II-related peptide): (Pharyngula:Prim-5, RNA in situ) PMID:30420648

Further genes annotated to more specific terms (1):
slc16a2

Structure: ependymal cell
A neurectoderm derived cell that lines the neural lumen.
Identifier: ZFA:0009033
Synonyms: ependymocyte
Parent terms: is a anatomical entity; is a ciliated epithelial cell; part of nervous system
Child terms with annotated genes: choroid plexus epithelial cell (1)
